TAOK2
Homo sapiens, miEAA, miRTarBase mature

microRNAs (4):
hsa-miR-769-5p hsa-miR-331-3p hsa-miR-484 hsa-miR-92a-3p
